Organism: Gallus gallus
Source: Gene Ontology annotations
Aspect: molecular function
Evidence codes: IBA biological aspect of ancestor; IEA electronic annotation

Genes annotated directly (2):
- PTEN (phosphatase and tensin homolog): enables, IEA; IBA
- PTPRQ (protein tyrosine phosphatase, receptor type Q): enables, IEA

GO term: phosphatidylinositol-3,4,5-trisphosphate 3-phosphatase activity
Catalysis of the reaction: phosphatidylinositol-3,4,5-trisphosphate + H2O = phosphatidylinositol-4,5-bisphosphate + phosphate.
Identifier: GO:0016314
Synonyms: PI(3)P 3-phosphatase activity; PI(3,4,5)P3 3-phosphatase activity; PtdIns(3,4,5)P3 3-phosphatase activity
Parent terms: is a phosphatidylinositol trisphosphate phosphatase activity
